Organism: Homo sapiens
Source: DSigDB
Evidence: approved drug, ChEMBL activity

Targets (2):
- ACHE (acetylcholinesterase (Yt blood group))
- BCHE (butyrylcholinesterase)

Compound: galanthamine
